Organism: Canis lupus familiaris
Source: Gene Ontology annotations
Aspect: biological process
Evidence codes: IBA biological aspect of ancestor; IEA electronic annotation

Genes annotated directly (1):
- RCC2 (regulator of chromosome condensation 2): involved in, IBA; IEA

GO term: positive regulation of attachment of spindle microtubules to kinetochore
Any process that activates or increases the frequency, rate or extent of the attachment of spindle microtubules to the kinetochore.
Identifier: GO:0051987
Synonyms: up regulation of attachment of spindle microtubules to kinetochore; up-regulation of attachment of spindle microtubules to kinetochore; upregulation of attachment of spindle microtubules to kinetochore
Parent terms: is a positive regulation of chromosome segregation; is a regulation of attachment of spindle microtubules to kinetochore
Regulates: positively regulates attachment of spindle microtubules to kinetochore
